Familial Myoclonus 1
Rattus norvegicus, Rat Genome Database disease ontology annotations

Identifier: DOID:9009015
Synonyms: familial cortical myoclonus; FCM; MYOCL1
Parent terms: is a Familial Myoclonus
Evidence codes: ISO sequence orthology

Genes annotated directly (1):
- Nol3 (nucleolar protein 3): ISO from OMIM; ISO from ClinVar PMID:25741868
